Set: Lu-65
Species: Homo sapiens
Database: Enrichr library DepMap WG CRISPR Screens Sanger CellLines 2019
Set type: genes whose CRISPR knockout reduces the fitness of a cancer cell line
Resource: https://depmap.org/

Genes (202):
RAB18, BORA, SUPT4H1, ING3, SKP2, HSF2BP, PAXBP1, POT1, UBE2S, LCE2B, PPEF2, TUBG2, PRAC1, AK4, ZC3H13, PRDX3, LGI1, SPRR1B, SVBP, STX5, NDUFAF4, ATP5MF, VCF2, TMEM258, RAB6A,
BPTF, BNIP3, RAD9A, DSCC1, SFSWAP, TRAPPC13, MSTO1, CIRSR, MED26, IGFBP7, CTAG1B, H4C11, EDC4, MRGBP, RNF103-CHMP3, ARMC10, CXXC1, ACTRT3, DEFB103B, VPS13D, APIP, ACTB, C5orf15, GOLGA8M, HIRA,
SERBP1, VEZF1, SLC25A38, GOLT1B, ISY1-RAB43, HSPA13, KANSL1, CCDC38, KRTAP4-12, MRPL45, STXBP3, AMD1, CNOT1, ANLN, OCM2, MAD2L1BP, SKAP2, CWF19L2, YWHAE, ZNHIT1, RGPD2, NXF1, H4C12, UBA3, VMA12,
RPN2, OSBP, ZMAT5, OLA1, POTED, CD3D, TBL1XR1, VMA22, GET3, EXOC1, HGS, C12orf75, NMT1, RPN1, HEPN1, CSTF1, DHX35, PAF1, ERCC6-PGBD3, USP8, GHSR, RUMY4, EMC7, ESCO2, MIS18A,
BCL2L12, CFAP20, ZMAT2, PPAT, PTDSS1, GPHRA, AKTIP, CMC1, HMGN4, NBAS, HYOU1, UBA6, DCAF15, POU5F1, SLC25A5, GAPDH, LRATD2, VDAC3, IGLON5, EFR3A, EAPP, TRIM48, KATNB1, CDCA5, PPIE,
XAGE3, RIC1, FCGR1A, H2BC21, LGALS9, SUCLA2, WAC, WDR48, FTH1, CPSF4, ZNF486, ABHD17A, NOL11, UQCRH, FAM86C1P, CHTF18, INTS5, TMEM230, CCDC12, VPS16, ZNF730, CENPT, NT5DC1, NFYB, ARFRP1,
CCNL1, PHF23, SCAP, AQP7, STRADB, CDK2, PDAP1, RAB14, SRPRB, CRIPTO, MED29, NACA, SUGT1, TLK2, GOT2, IL9R, DNAJA1, EMC3, MYH9, SMG7, INTS15, KRTAP12-4, GFER, PIGC, INO80B,
KAT5, HNRNPCL1, ACO2, NOTCH2NLA, UBE2N, ATP6V0E1, DDA1, TVP23C-CDRT4, TDG, PIK3CA, HNRNPM, UPK3BL1, AHCY, TTC7A, ATP5MC1, CENATAC, CNOT9, TBCE, DNAAF10, TACC3, GNGT1, IGF1R, POU5F1B, UBQLN4, ZNF98,
COX20, C1QL2
